Compound: mestranol
Species: Homo sapiens
Database: DSigDB
Evidence: PubChem bioassay activity

Targets (8):
- AR (androgen receptor): Ratio Potency (uM) 1.89959 uM; Potency 3.0896 uM; Ratio Potency (uM) 3.33603 uM
- CFTR (CF transmembrane conductance regulator): AC50_uM 2.48 uM
- DRD3 (dopamine receptor D3)
- ESR1 (estrogen receptor 1): Potency 0.0008 uM; Potency 0.0015 uM; Potency 0.019 uM; Potency 0.0309 uM
- MAP1LC3A (microtubule associated protein 1 light chain 3 alpha)
- NFE2L2 (NFE2 like bZIP transcription factor 2): Ratio Potency (uM) 23.7083 uM
- NR3C1 (nuclear receptor subfamily 3 group C member 1)
- TDP1 (tyrosyl-DNA phosphodiesterase 1): Potency 0.2371 uM; Potency 20.5962 uM
